GO term: trehalose metabolic process
Species: Dictyostelium discoideum
Database: Gene Ontology annotations
Description: The chemical reactions and pathways involving trehalose, a disaccharide that consists of two molecules of glucose and is isomeric with sucrose.
Identifier: GO:0005991
Synonyms: mycose metabolic process; mycose metabolism; mykose metabolic process; mykose metabolism; trehalose metabolism
Parent terms: is a disaccharide metabolic process
Child terms with annotated genes: trehalose biosynthetic process (3); trehalose catabolic process (1)
Aspect: biological process
Evidence codes: IEA electronic annotation

Genes annotated directly (3):
- DDB_G0283473 (hypothetical protein): involved in, IEA
- tpsB (alpha,alpha-trehalose-phosphate synthase): involved in, IEA
- tpsC (alpha,alpha-trehalose-phosphate synthase): involved in, IEA

Further genes annotated to more specific terms (1):
tpsA
